Organism: Drosophila melanogaster
Source: Gene Ontology annotations
Aspect: molecular function
Evidence codes: IDA direct assay; NAS non-traceable author statement

Genes annotated directly (1):
- Iswi (Imitation SWI): enables, IDA PMID:10399912; IDA PMID:11447119; IDA PMID:11741543

Complexes and other annotated entities (1):
- NuRF nucleosome remodelling factor: enables, NAS PMID:16821138

Further genes annotated to more specific terms (3):
brm, Etl1, Mi-2

GO term: histone octamer slider activity
A chromatin remodeler activity that slides core histone octamers along chromosomal DNA.
Identifier: GO:0140751
Synonyms: histone octamer sliding activity
Parent terms: is a ATP-dependent chromatin remodeler activity
Child terms with annotated genes: nucleosome array spacer activity (4)
